Organism: Mus musculus
Source: miEAA, miRBase Seed family mature

microRNAs (1):
mmu-miR-7225-3p

microRNA set: UUCUAGA
